Set: icosanoid biosynthetic process
Species: Homo sapiens
Database: Harmonizome dataset GO Biological Process Annotations 2025
Description: The chemical reactions and pathways resulting in the formation of icosanoids, any of a group of C20 polyunsaturated fatty acids. (Gene Ontology, GO_0046456)
Link: http://amigo.geneontology.org/amigo/term/GO:0046456
Set type: biological process
Association: gene-biological process associations from curated gene annotations
Measurement: association by literature curation

Genes (26):
NLRC4, PTGIS, CYP2C8, CYP4A11, LTC4S, PTGES2, PYCARD, AKR1C3, MGST2, CASP1, CYP4A22, TBXAS1, PLA2G4A, CBR1, NAIP, CYP2C9, LTA4H, PLA2G5, PTGDS, AIFM2, ALOX5, ALOX5AP, PTGES3, MUSK, PLA2G1B,
MGST3
